# mitochondrial DNA depletion syndrome 15

Organism: Mus musculus
Source: Alliance of Genome Resources disease annotations
Evidence codes: IEA electronic annotation

A mitochondrial DNA depletion syndrome that is characterized by severe intrauterine growth restriction, neonatal-onset hypoglycemia and liver dysfunction, mitochondrial DNA depletion in liver and skeletal muscle, and abnormal mitochondrial morphology observed in skeletal muscle and has material basis in homozygous mutation in the TFAM gene on chromosome 10q21.

Associated genes (1):
- Tfam (transcription factor A, mitochondrial): implicated via orthology, IEA based on TFAM (Dme), TFAM (Hsa)

Identifier: DOID:0080337
Synonyms: mitochondrial DNA depletion syndrome 15 (hepatocerebral type); MTDPS15; TFAM-related condition
Parent terms: is a autosomal recessive disease; is a mitochondrial DNA depletion syndrome; is a hepatic encephalopathy; is a mitochondrial myopathy
